Organism: Homo sapiens
Source: miEAA, miRPathDB GO Cellular component mature

microRNAs (1):
hsa-miR-487a-3p

microRNA set: integral component of synaptic vesicle membrane
